abolished protein kinase activity during mitotic G1 phase
Schizosaccharomyces pombe, PomBase single-locus phenotype annotations

A molecular function phenotype in which a protein kinase activity is absent during G1 phase of the mitotic cell cycle.

Identifier: FYPO:0003437
Synonyms: protein kinase activity abolished during mitotic G1 phase
Parent terms: is a abolished protein kinase activity

Genes whose perturbation gives this phenotype (2):
- cdc10 (DNA-binding transcription factor, MBF transcription factor complex subunit Cdc10): cdc10-V50 (amino_acid_mutation, Not assayed or wild type, Enzyme assay data) PMID:8631306
- cdc2 (cyclin-dependent protein kinase Cdk1/Cdc2): cdc2-M26 (amino_acid_mutation, Not assayed or wild type, Enzyme assay data) PMID:9303312
